Organism: Homo sapiens
Source: Rat Genome Database disease ontology annotations
Evidence codes: IAGP association of genotype and phenotype

Genes annotated directly (8):
- COL6A2 (collagen type VI alpha 2 chain): IAGP from ClinVar PMID:11381124
- ANKRD11 (ankyrin repeat domain 11): IAGP from ClinVar
- LTBP1 (latent transforming growth factor beta binding protein 1): IAGP from ClinVar PMID:25741868
- RYR1 (ryanodine receptor 1): IAGP from ClinVar PMID:18813041; IAGP from ClinVar PMID:25658027; IAGP from ClinVar PMID:25741868
- TRPM3 (transient receptor potential cation channel subfamily M member 3): IAGP from ClinVar PMID:25741868
- COL4A2 (collagen type IV alpha 2 chain): IAGP from ClinVar PMID:22209247
- CBS (cystathionine beta-synthase): IAGP from ClinVar PMID:10363126
- COL5A1 (collagen type V alpha 1 chain): IAGP from ClinVar PMID:25741868

Further genes annotated to more specific terms (104):
ACTA2, ACTL6A, ADAMTS2, ADAR, ADNP, AFG2A, AFG3L2, ALPL, ASS1, ATP1A3, BPTF, BRAF, C19orf12, CACNA1A, CACNA1C, CDK13, CHD2, CHMP2B, CHRNB2, CIT, CLDN5, COASY, COL11A1, COL12A1, COL1A1,
COL2A1, COL3A1, COL6A1, COL9A3, COLEC11, CTCF, CYP11B2, DIAPH1, DSP, DYNC1H1, EFTUD2, EMC1, FA2H, FAS, FBN1, FBN2, FLCN, FRA10AC1, GABRG2, GDF5, HNRNPU, IFIH1, KMT2E, LAMA2, LONP1,
LRP1, LZTR1, MAP2K1, MAP2K2, MASP1, MED12, MED13L, MFAP5, MVK, MYLK, NRXN3, NSD1, NTHL1, OGDHL, PDE6A, PHIP, PIEZO2, PIK3CA, POLR3B, PRMT9, PTDSS1, PTPN11, PUF60, PYCR1, RHAG,
RPL13, SALL1, SBDS, SCAF1, SCN11A, SCN4A, SERPINA1, SHANK3, SLC26A2, SLC35A2, SMARCAL1, SNAP25, SON, SPG11, SPTAN1, TNFRSF13B, TNXB, TRAPPC4, TRIM33, TRPV4, UBR5, UFSP2, USP9X, VPS13A, WDR44,
ZBTB47, ZC4H2, ZIC2, ZNF469

Disease: Congenital Hip Dislocation
Congenital dislocation of the hip generally includes subluxation of the femoral head, acetabular dysplasia, and complete dislocation of the femoral head from the true acetabulum. This condition occurs in approximately 1 in 1000 live births and is more common in females than in males.
Identifier: DOID:9005560
Synonyms: CDH; congenital dislocation of hip; congenital dysplasia of the hip; congenital hip displacement; congenital hip dysplasia; congenital hip dysplasia, nonsyndromic
Parent terms: is a Musculoskeletal Abnormalities
Child terms with annotated genes: 3MC syndrome 2 (3); developmental dysplasia of the hip (101); CODAS syndrome (1); Beukes hip dysplasia (1)
